Organism: Homo sapiens
Source: Harmonizome dataset HMDB Metabolites of Enzymes
Set type: metabolite
Association: protein-metabolite associations by manual literature curation
Measurement: association by literature curation

Genes (34):
- DGAT1 (diacylglycerol O-acyltransferase 1)
- PLB1 (phospholipase B1)
- LIPE (lipase E, hormone sensitive type)
- MOGAT1 (monoacylglycerol O-acyltransferase 1)
- PNLIP (pancreatic lipase)
- CPT2 (carnitine palmitoyltransferase 2)
- APOA4 (apolipoprotein A4)
- CPT1B (carnitine palmitoyltransferase 1B)
- APOE (apolipoprotein E)
- CEL (carboxyl ester lipase)
- PNLIPRP1 (pancreatic lipase related protein 1)
- MOGAT3 (monoacylglycerol O-acyltransferase 3)
- LIPG (lipase G, endothelial type)
- CPT1A (carnitine palmitoyltransferase 1A)
- LIPC (lipase C, hepatic type)
- CETP (cholesteryl ester transfer protein)
- CES1 (carboxylesterase 1)
- APOC3 (apolipoprotein C3)
- SLC27A1 (solute carrier family 27 member 1)
- P4HB (prolyl 4-hydroxylase subunit beta)
- LPL (lipoprotein lipase)
- PNLIPRP2 (pancreatic lipase related protein 2 (gene/pseudogene))
- LIPF (lipase F, gastric type)
- PNPLA3 (patatin like domain 3, 1-acylglycerol-3-phosphate O-acyltransferase)
- CD36 (CD36 molecule (CD36 blood group))
- APOA5 (apolipoprotein A5)
- MTTP (microsomal triglyceride transfer protein)
- PNPLA4 (patatin like domain 4, phospholipase and triacylglycerol lipase)
- APOB (apolipoprotein B)
- MOGAT2 (monoacylglycerol O-acyltransferase 2)
- APOA1 (apolipoprotein A1)
- MGLL (monoglyceride lipase)
- LIPA (lipase A, lysosomal acid type)
- DGAT2 (diacylglycerol O-acyltransferase 2)

Gene list: TG(24:1(15Z)/24:1(15Z)/18:3(6Z,9Z,12Z))
Link: http://www.hmdb.ca/metabolites/HMDB52143
